# phosphate ion transport

Organism: Sus scrofa
Source: Gene Ontology annotations
Aspect: biological process
Evidence codes: IEA electronic annotation

The directed movement of phosphate ions into, out of or within a cell, or between cells, by means of some agent such as a transporter or pore.

Genes annotated directly: involved in, IEA (5):
SLC20A1, SLC20A2, SLC34A1, SLC34A2, SLC34A3

Further genes annotated to more specific terms (9):
- ANKH (ANKH inorganic pyrophosphate transport regulator)
- SLC17A4 (solute carrier family 17 member 4)
- SLC25A10 (solute carrier family 25 member 10)
- SLC25A3 (solute carrier family 25 member 3)
- SLC37A1 (solute carrier family 37 member 1)
- SLC37A2 (solute carrier family 37 member 2)
- SLC37A4 (solute carrier family 37 member 4)
- VDR (vitamin D receptor)
- XPR1 (xenotropic and polytropic retrovirus receptor 1)

Identifier: GO:0006817
Parent terms: is a inorganic anion transport
Child terms with annotated genes: phosphate ion transmembrane transport (9); sodium-dependent phosphate transport (4)
